Organism: Homo sapiens
Source: Enrichr library Orphanet Augmented 2021
Set type: genes associated with a disease
Resource: http://www.orphadata.org/

Genes (101):
MRPL15, MMUT, ADH5, ATP5F1C, ZCRB1, COPRS, PEBP1, IER3IP1, GLO1, NDUFA8, NKIRAS1, PHYH, MRPL40, ESD, NDFIP2, COPS8, TRUB1, TMEM14A, PLRG1, PAIP1, KIFBP, NDUFAF2, NDUFAF4, HDDC2, CISD1,
PDCD5, ARL6, YAE1, SLC25A4, SOD1, PSMD14, GOT1, TSLIG3A, CFL2, PIGK, MRPL19, CCDC25, COX6C, SCOC, SBDS, OCIAD1, COQ3, MRPL39, ACAT1, UFSP2, ATP5PF, DNAJC19, MTX2, BRMS1L, TCEAL1,
HIBADH, MRPL1, ARL1, COXFA4, NFU1, ERLEC1, MRPL50, MTCH2, FH, OLA1, MORN2, PSMB5, VDAC1, FKBP3, SMIM30, MRPL35, SGCB, MRPS35, SH3BGR, NDUFAB1, NDUFS4, MOCS2, DLD, UQCRQ, HIGD1A,
AK6, PDZD11, HPF1, POLR2K, PEX3, ASNSD1, DSTN, PSMC2, EIF2S1, B4GAT1, SUCLA2, TMEM237, PDHX, MRPL24, NAA20, MORF4L2, GCSH, RIDA, RWDD1, PTS, BCAP29, MDH1, TOMM70, DLAT, CNIH1,
DDX1

Set: Sulfite oxidase deficiency due to molybdenum cofactor deficiency type B ORPHA:308393
